regulation of cardiac muscle contraction (GO:0055117)
Homo sapiens, miEAA, GO Annotations mature

microRNAs (1):
hsa-miR-200c-3p
